Set: heparan sulfate proteoglycan metabolic process (GO:0030201)
Species: Drosophila melanogaster
Database: FlyEnrichr library GO Biological Process GeneRIF Predicted zscore
Set type: genes predicted for the term from their co-expression with genes already linked to it

Genes (73):
ec Dad sinu bchs zfh2 Sema2b Sxl Psi sano Ephrin Lar Cip4 Nrg PlexA fra fng fz2 18w noc mle TBPH ogre beta-Spec DIP2 ab
sd Nf1 Zyx Fas3 vari Tnks tara unc-13 wnd Wnt5 Shal wit trn Cirl mirr Dg Pcf11 Dll PlexB drl heph EcR Inx2 dlg1 dally
Sema1a kug Nrx-IV Toll-7 tkv Tollo Ten-a unc-5 Ace bowl vn esn ed emc CadN AGO1 chn ci Lrrk DCP2 ths aPKC Eph
